# acetyltransferase activator activity

Organism: Homo sapiens
Source: Gene Ontology annotations
Aspect: molecular function
Evidence codes: IBA biological aspect of ancestor; IDA direct assay; IEA electronic annotation; ISS sequence or structural similarity

Binds to and increases the activity of an acetyltransferase, an enzyme which catalyzes the transfer of an acetyl group to an acceptor molecule.

Genes annotated directly (11):
- BCAS3 (BCAS3 microtubule associated cell migration factor): enables, IDA PMID:17505058
- BRPF1 (bromodomain and PHD finger containing 1): enables, IDA PMID:27939640
- FNTA (farnesyltransferase, CAAX box, subunit alpha): enables, IDA (has input HDAC6; causally upstream of regulation of microtubule-based movement) PMID:19228685
- FNTB (farnesyltransferase, CAAX box, subunit beta): enables, IDA (has input HDAC6; causally upstream of regulation of microtubule-based movement) PMID:19228685
- NAA15 (N-alpha-acetyltransferase 15, NatA auxiliary subunit): enables, IBA
- NAA16 (N-alpha-acetyltransferase 16, NatA auxiliary subunit): enables, IBA
- NAA25 (N-alpha-acetyltransferase 25, NatB auxiliary subunit): enables, IBA
- NUPR1 (nuclear protein 1, transcriptional regulator): enables, ISS; IEA
- PDCD5 (programmed cell death 5): enables, IDA (has input KAT5) PMID:24012345
- SERINC1 (serine incorporator 1): enables, ISS
- SERINC2 (serine incorporator 2): enables, IEA

Identifier: GO:0010698
Synonyms: acetyltransferase stimulator activity
Parent terms: is a enzyme activator activity
